microRNA set: establishment of Golgi localization (GO:0051683)
Species: Rattus norvegicus
Database: miEAA, GO Annotations indirect mature

microRNAs (1):
rno-miR-107-3p
